Organism: Homo sapiens
Source: Enrichr library Reactome 2022
Set type: genes taking part in a curated pathway
Resource: https://reactome.org/download-data

Genes (9):
IL23A IL12B JAK2 P4HB STAT4 IL12RB1 IL23R TYK2 STAT3

Set: Interleukin-23 Signaling R-HSA-9020933
